MYO1B
Homo sapiens, miEAA, NPInter mature

microRNAs (22):
- hsa-miR-142-3p
- hsa-miR-664a-3p
- hsa-miR-371a-3p
- hsa-miR-485-3p
- hsa-miR-129-1-3p
- hsa-miR-23a-3p
- hsa-miR-4313
- hsa-miR-129-2-3p
- hsa-miR-936
- hsa-miR-490-3p
- hsa-miR-324-3p
- hsa-miR-378a-5p
- hsa-miR-607
- hsa-miR-154-3p
- hsa-miR-1248
- hsa-miR-1913
- hsa-miR-2053
- hsa-miR-3197
- hsa-miR-487a-3p
- hsa-miR-421
- hsa-miR-497-3p
- hsa-miR-23b-3p
